Organism: Homo sapiens
Source: Harmonizome dataset Pathway Commons Protein-Protein Interactions
Set type: interacting protein
Association: protein-protein associations from low-throughput or high-throughput protein-protein interaction data
Measurement: association by data aggregation

Genes (11):
- PASK (PAS domain containing serine/threonine kinase)
- SOX2 (SRY-box transcription factor 2)
- MYC (MYC proto-oncogene, bHLH transcription factor)
- LAS1L (LAS1 like ribosome biogenesis factor)
- BARD1 (BRCA1 associated RING domain 1)
- RNF2 (ring finger protein 2)
- PELP1 (proline, glutamate and leucine rich protein 1)
- BMI1 (BMI1 proto-oncogene, polycomb ring finger)
- UBC (ubiquitin C)
- SIRT7 (sirtuin 7)
- SUMO2 (small ubiquitin like modifier 2)

Gene set: NOL9
nucleolar protein 9.  (NCBI Entrez Gene Database, 79707)
Link: http://www.ncbi.nlm.nih.gov/gene/79707
